positive regulation of telomere maintenance
Homo sapiens, Harmonizome dataset GO Biological Process Annotations 2023

Any process that activates or increases the frequency, rate or extent of a process that affects and monitors the activity of telomeric proteins and the length of telomeric DNA. (Gene Ontology, GO_0032206)

Link: http://amigo.geneontology.org/amigo/term/GO_0032206
Set type: biological process
Association: gene-biological process associations from curated gene annotations
Measurement: association by literature curation

Genes (53):
- ACD (ACD shelterin complex subunit and telomerase recruitment factor)
- ACTL6A (actin like 6A)
- ACTR5 (actin related protein 5)
- ACTR8 (actin related protein 8)
- ATM (ATM serine/threonine kinase)
- ATRX (ATRX chromatin remodeler)
- AURKB (aurora kinase B)
- DHX36 (DEAH-box helicase 36)
- ERCC1 (ERCC excision repair 1, endonuclease non-catalytic subunit)
- GNL3 (G protein nucleolar 3)
- HNRNPA2B1 (heterogeneous nuclear ribonucleoprotein A2/B1)
- HNRNPD (heterogeneous nuclear ribonucleoprotein D)
- INO80 (INO80 complex ATPase subunit)
- INO80B (INO80 complex subunit B)
- INO80C (INO80 complex subunit C)
- INO80D (INO80 complex subunit D)
- INO80E (INO80 complex subunit E)
- MAP2K7 (mitogen-activated protein kinase kinase 7)
- MAP3K4 (mitogen-activated protein kinase kinase kinase 4)
- MAPK1 (mitogen-activated protein kinase 1)
- MAPK15 (mitogen-activated protein kinase 15)
- MAPK3 (mitogen-activated protein kinase 3)
- MAPKAPK5 (MAPK activated protein kinase 5)
- MCRS1 (microspherule protein 1)
- MRE11 (MRE11 double strand break repair nuclease)
- NABP2 (nucleic acid binding protein 2)
- NBN (nibrin)
- NEK2 (NIMA related kinase 2)
- NEK7 (NIMA related kinase 7)
- NFRKB (nuclear factor related to kappaB binding protein)
- PKIB (cAMP-dependent protein kinase inhibitor beta)
- PML (PML nuclear body scaffold)
- PNKP (polynucleotide kinase 3'-phosphatase)
- POT1 (protection of telomeres 1)
- PPP1R10 (protein phosphatase 1 regulatory subunit 10)
- PRKCQ (protein kinase C theta)
- RAD50 (RAD50 double strand break repair protein)
- RTEL1 (regulator of telomere elongation helicase 1)
- RUVBL1 (RuvB like AAA ATPase 1)
- RUVBL2 (RuvB like AAA ATPase 2)
- SIRT6 (sirtuin 6)
- SLX1A (structure-specific endonuclease subunit SLX1A)
- SLX4 (SLX4 structure-specific endonuclease subunit)
- TERF1 (telomeric repeat binding factor 1)
- TERF2 (telomeric repeat binding factor 2)
- TERF2IP (TERF2 interacting protein)
- TFPT (TCF3 fusion partner)
- TINF2 (TERF1 interacting nuclear factor 2)
- TNIP1 (TNFAIP3 interacting protein 1)
- TNKS (tankyrase)
- TNKS2 (tankyrase 2)
- UCHL5 (ubiquitin C-terminal hydrolase L5)
- YY1 (YY1 transcription factor)
